Organism: Homo sapiens
Source: Alliance of Genome Resources disease annotations
Evidence codes: IAGP association of genotype and phenotype

Associated genes (1):
- TSR2 (TSR2 ribosome maturation factor): implicated, IAGP

Disease: Diamond-Blackfan anemia 14 with mandibulofacial dysostosis
A Diamond-Blackfan anemia characterized by Diamond-Blackfan anemia, bilateral microtia, and cleft palate that has material basis in hemizygous mutation in the TSR2 gene on chromosome Xp11.22.
Identifier: DOID:0111897
Synonyms: DBA14; TSR2-RELATED CONDITION
Parent terms: is a X-linked recessive disease; is a Diamond-Blackfan anemia; is a Mandibulofacial Dysostosis
